Set: V5L(WBbt:0004890)
Species: Caenorhabditis elegans
Database: WormEnrichr library Anatomic Associations WormBase 2018
Set type: genes associated with an anatomical structure

Genes (19):
- daf-3 (Smad protein daf-3)
- pry-1 (Axin-like protein pry-1)
- cdh-3 (Cadherin-3)
- kcnl-2 (Calmodulin-binding domain-containing protein)
- cye-1 (G1/S-specific cyclin-E)
- ceh-20 (Homeobox protein ceh-20)
- egl-18 (Putative transcription factor egl-18)
- dpy-19 (C-mannosyltransferase dpy-19)
- ceh-16 (Homeobox protein engrailed-like ceh-16)
- peb-1 (FLYWCH-type zinc finger-containing protein peb-1)
- nhr-168 (Nuclear Hormone Receptor family)
- sox-2 (HMG box domain-containing protein;Transcription factor sox-2)
- rnt-1 (Runt-related transcription factor rnt-1)
- scc-1 (Sister chromatid cohesion protein 1)
- nhr-25 (Nuclear hormone receptor family member nhr-25)
- plx-1 (Sema domain-containing protein)
- cam-1 (Tyrosine-protein kinase receptor cam-1)
- cki-1 (Cyclin-dependent kinase inhibitor 1)
- ztf-6 (Zinc finger protein ztf-6)
